granular vesicle
Xenopus laevis, Gene Ontology annotations

A cytoplasmic membrane-bounded vesicle of varying size, but usually larger than 45 nm, with an electron dense granular core, found in noradrenergic and peptidergic cells.

Identifier: GO:1990005
Parent terms: is a cytoplasmic vesicle
Aspect: cellular component
Evidence codes: ISS sequence or structural similarity

Genes annotated directly (1):
- azin2.S (antizyme inhibitor 2 S homeolog): located in, ISS
